Disease: congenital adrenal insufficiency
Species: Homo sapiens
Database: Alliance of Genome Resources disease annotations
Description: An adrenal gland disease that is characterized by cortisol deficiency, hypoaldosteronism and excessive or insufficient sex hormones, has material basis in the mutation in the gene for 21-hydroxylase, 11beta-hydroxylase, 3beta-hydroxysteroid, 17alpha-hydroxylase or 20,22-desmolase.
Identifier: DOID:0050546
Synonyms: congenital adrenal insufficiency, with 46,XY sex reversal; CONGENITAL ADRENAL INSUFFICIENCY WITH 46, XY SEX REVERSAL OR 46,XY DISORDER OF SEX DEVELOPMENT-ADRENAL INSUFFICIENCY DUE TO CYP11A1 DEFICIENCY; congenital adrenal insufficiency, with 46,XY sex reversal, partial or complete; CYP11A1-RELATED CONDITION; P450scc deficiency
Parent terms: is a autosomal dominant disease; is a autosomal recessive disease; is a physical disorder; is a 46,XY complete gonadal dysgenesis; is a Adrenal Insufficiency
Evidence codes: IAGP association of genotype and phenotype

Associated genes (1):
- CYP11A1 (cytochrome P450 family 11 subfamily A member 1): implicated, IAGP
